Organism: Homo sapiens
Source: DoRothEA, low-confidence levels D and E
Confidence scale: A (highest, curated) to E (lowest, predicted from motifs or co-expression)

Confidence E, positive mode of regulation (365):
PRODH, TRMT2B, PHF12, WWC3, MAEA, EHMT1, ENOSF1, MPV17L, PCBD2, RELCH, AKAP8, MBD6, CCDC57, TMEM192, RPAP1, CBS, ZNF333, ARID1A, KMT2D, ZNF18, ZNF530, DMAC2L, GOLGA1, ZNF839, TSEN2,
MPPE1, NEURL4, UBN1, FAHD2A, TUBGCP3, ZNF687, DRC4, RBM33, TRMO, CRIPAK, PPWD1, HECTD3, PLEKHG4, WDFY2, PIAS3, GORASP1, NAGPA, SNRNP200, QRICH1, ZNF662, TAF6L, COX19, STK16, ZNF195, DGCR8,
ZNF300, SETD4, PRPF8, ZFYVE26, SFXN2, PHKA2, TEN1-CDK3, HERC2, EDRF1, RBM23, WDR11, DHODH, BCL2L15, RUSF1, GTF2IRD2B, WDR37, IKBKG, ANKRD49, NEU3, ZC3H10, KCTD18, KCNAB3, TAF1C, TEPSIN, LRRC47,
ZER1, GOLGB1, TUBGCP6, ZSCAN29, BCLAF3, SOCS7, SETD6, XPC, SPG7, RNPC3, SLC24A1, LTO1, ZNF778, PDCD6, CCDC188, ING5, ANKRD52, ZSCAN5A, PSME3IP1, KDM3B, ZBTB40, ZZEF1, FBXW2, PCNT, RNFT1,
CC2D1B, ZDHHC6, COQ6, TRIM66, KAT14, RALGAPA2, BRD1, SECISBP2, H6PD, HGSNAT, SFXN5, ERVK3-1, AMER1, RAD54L2, PAXIP1, CTNS, THAP6, CCDC97, SMIM7, TEX261, ANXA9, TMEM138, UNC5CL, MDC1, LUC7L2,
ERMARD, MCM3AP, PLIN4, STRADA, VPS52, RCOR3, MMP24, KHNYN, GET4, MKRN2OS, OGFOD3, NRDE2, ATG13, FBXO38, ZNF169, NUP43, SZT2, WDR19, PHACTR4, MTMR14, ZNF783, POLR3H, FBRS, SETD1B, MAU2,
LAS1L, NCBP3, APOM, PDPK1, SPNS1, GTF2IRD2, INPP5K, SLTM, SSH2, KDM4B, TRPC4AP, CACTIN, FKBP15, SRSF8, TBP, ORC2, DGCR6, NHLRC3, NOL9, SETDB1, NOP9, SHMT1, SPSB3, ERMAP, HECTD4,
COQ4, UVSSA, RER1, OARD1, C6orf89, ASPSCR1, PEX11B, PIGG, GPATCH8, MLYCD, SREK1, SLC35E3, FAM193A, ASB16, ZNF646, GALNS, TIRAP, TSSK4, IRAK4, FLVCR2, FAM120B, SUV39H1, TRIM24, ADHFE1, BCKDHA,
DDX59, NUP214, GEMIN4, SMARCD2, CRTC1, NSMCE4A, CHFR, BBS1, ZNF23, ANKMY1, BRD9, FCSK, NFX1, HIF1AN, GTF3C2, PRDM11, ZFP3, CDKN2A, KDM2A, DHTKD1, NBPF12, ZNF740, PRPF38B, PPP5C, TRMT44,
SMARCD1, TXNRD2, ANKLE2, GK5, TRIM41, DCST1, XPO6, CHRNB2, PRDM2, N4BP1, CNPPD1, GIGYF1, CHAF1A, SFSWAP, ANAPC5, ZC3H4, SMCR8, TUBGCP5, ZNF552, ZNF596, EXOC3, ANKFY1, MTERF4, KMT2B, ARSD,
TMEM87A, PPIL2, CDK5RAP1, GARIN1A, MTHFSD, ZNF641, RIPK1, METTL25B, WDR20, ZNF701, GLE1, MCCC2, EPRS1, KANSL3, DHX16, KLHL36, LETMD1, ZNF7, PRR14L, FN3KRP, TMEM164, DCAF11, ZNF276, NFATC2IP, DIDO1,
C15orf40, FAM221A, UPF3A, CREM, ZNF142, TSC2, LRCH3, SNX15, BSN, TNPO2, SDR39U1, VPS11, RNF31, USP19, ZNF33A, LHX4, MAPKAPK5, SLC16A5, AP5B1, RAB40C, COG8, MASP2, ABAT, ZNF446, HROB,
E4F1, CDAN1, UNKL, JADE2, UBE4B, MTMR4, LTB4R, ARFGAP2, ZNF44, C15orf62, PIGO, MMS19, ABCA5, UBAP1L, RPAIN, POLE, SLC12A9, SRCAP, ANAPC2, ENTPD5, COQ8B, IFT122, ARHGEF11, NUDT16, CPSF7,
MRE11, MAVS, TADA2A, TMUB2, QTRT2, ASB13, CDK13, HEATR5B, DDX51, FUS, ZNF707, PATZ1, DNAJB12, TRIM56, DPF2, MON1B, AVL9, SFPQ, METTL3, ZNF599, KATNIP, ULK3, KLHDC4, RNF135, TTC31,
LRIG2, SLC9A8, PEX16, KAT5, VPS39, GUCA1B, ZSCAN25, MCM5, MARCHF6, WDR81, ZNF335, ARSG, SPDYE3, TIGD5, CMTR1

Transcription factor: ZXDC (ZXD family zinc finger C)
